Connexin-45 (Cx45)
Therapeutic Target Database, literature-reported target

Gene: GJC1
Synonyms: Gap junction gamma-1 protein; Gap junction alpha-7 protein; GJA7
Class: Gap junction-forming connexin
Function: One gap junction consists of a cluster of closely packed pairs of transmembrane channels, the connexons, through which materials of low MW diffuse from one cell to a neighboring cell.

Drugs by highest clinical status
Investigative: octanol (inhibitor)
